cul4
Homo sapiens, Harmonizome dataset GeneRIF Biological Term Annotations

Set type: biological term
Association: gene-biological term associations from literature-supported statements describing functions of genes
Measurement: association by literature curation

Genes (9):
- DDB1 (damage specific DNA binding protein 1)
- PRMT5 (protein arginine methyltransferase 5)
- CDK4 (cyclin dependent kinase 4)
- CUL4B (cullin 4B)
- CUL4A (cullin 4A)
- CDT1 (chromatin licensing and DNA replication factor 1)
- DTL (denticleless E3 ubiquitin protein ligase adapter)
- CCND1 (cyclin D1)
- WDR1 (WD repeat domain 1)
